Organism: Danio rerio
Source: Gene Ontology annotations
Aspect: cellular component
Evidence codes: IBA biological aspect of ancestor; ISS sequence or structural similarity

Genes annotated directly (2):
- rbbp4 (retinoblastoma binding protein 4): part of, ISS; IBA
- rbbp7 (RB binding protein 7, chromatin remodeling factor): part of, ISS; IBA

Genes annotated directly: part of, IBA (9):
- gatad2ab (GATA zinc finger domain containing 2Ab)
- mta2 (metastasis associated 1 family, member 2)
- gatad2b (GATA zinc finger domain containing 2B)
- chd4a (chromodomain helicase DNA binding protein 4a)
- chd3 (chromodomain helicase DNA binding protein 3)
- mta1 (metastasis associated 1)
- chd4b (chromodomain helicase DNA binding protein 4b)
- mbd1a (methyl-CpG binding domain protein 1a)
- hdac1 (histone deacetylase 1)

GO term: NuRD complex
An approximately 2 MDa multi-subunit complex that exhibits ATP-dependent chromatin remodeling activity in addition to histone deacetylase (HDAC) activity, and has been shown to establish transcriptional repression of a number of target genes in vertebrates, invertebrates and fungi. Amongst its subunits, the NuRD complex contains histone deacetylases, histone binding proteins and Mi-2-like proteins.
Identifier: GO:0016581
Synonyms: NRD complex; nucleosome remodeling and histone deacetylation complex
Parent terms: is a histone deacetylase complex; is a transcription regulator complex; is a CHD-type complex
